# PMC5666637 F3

Organism: Homo sapiens
Source: Enrichr library PFOCR Pathways 2023
Set type: genes read from a pathway figure of a published paper
Resource: https://pfocr.wikipathways.org/

Genes (14):
BMP2, SMAD4, SMAD1, SMAD5, BMP4, LRP5, RUNX2, LRP6, BMPR1B, NOG, SOST, BMPR2, ACVR1, GDF5

Study: PMC5666637
